# b-lymphocyte cell line

Organism: Homo sapiens
Source: Harmonizome dataset TISSUES Curated Tissue Protein Expression Evidence Scores
Set type: tissue
Association: protein-tissue associations by integrating evidence from manual literature curation
Measurement: association by literature curation

Genes (272):
ABI3, ACTG1, ADH5, AICDA, AIP, ALDH5A1, ALOX12B, ANK1, AP4S1, ARHGEF1, ARSA, ATP6V1H, BAK1, BANK1, BAP1, BARD1, BAX, BCAP31, BEND5, BIK, BLM, BLNK, BMF, BNIP3, BPNT1,
BTRC, CASP8, CCL3L1, CCNE2, CCNQ, CCT6A, CD19, CD27, CD38, CD48, CD70, CD74, CD83, CDCA4, CHMP4A, CLECL1, CNNM2, COPZ2, COX4I1, CPTP, CR2, CRLF3, CTBP1, CTBP2, DAZAP2,
DCAF1, DCAF6, DEFB106A, DEFB106B, DEFB118, DEFB119, DEFB125, DEFB127, DGLUCY, DGUOK, DNAAF10, DOK3, DRAP1, DUSP2, E2F5, EAF2, EBI3, ECPAS, EFCAB11, EFNA4, ENSA, EPHX2, ERBIN, EXOSC5, FAHD2A,
FBXO44, FCER2, FCMR, FUCA2, G3BP2, GBE1, GDE1, GIMAP5, GIT2, GLRX5, GNLY, GPR132, GPSM2, GPSM3, HACD3, HCK, HDAC7, HLA-DOB, HLA-DPB1, HLA-DQA1, HLA-DQB1, HLA-DQB3, HLA-DRA, HLA-DRB1, HLA-DRB5,
HLX, HMGA1, HOPX, HSH2D, HSPA9, IBTK, IGBP1, IL13RA1, IL1R2, IL21R, IL2RG, IL7R, IMPDH2, ING4, INPP5D, ISG20, ITCH, ITGB3BP, JUN, LAT2, LILRB1, LPAR5, LPXN, LRR1, LSM7,
LTA4H, MALT1, MAPK14, ME2, MEMO1, MIA2, MMP9, MOSPD3, MRPL19, MRPS6, MS4A1, MSC, MTFP1, MTOR, MX1, MYO1G, NEIL3, NFATC1, NFKBIE, NIPA2, NKAP, NOP10, NOSIP, NRL, PAPOLA,
PARD6A, PARP3, PARP9, PCTP, PDCL3, PFDN5, PHF11, PI4KAP2, PIAS1, PIAS2, PIAS4, PICK1, PKN2, PLA2G6, PLAGL2, PLD2, PLD4, PLEKHF2, PLSCR3, POU2F2, PPIG, PPM1J, PPP1R18, PPP1R8, PPP3R1,
PRAF2, PSMB10, PSME3, PUM3, PYM1, RAB30, RACK1, RDH14, RFXANK, RGS1, RHOH, RINT1, RNASEH2C, RNPS1, RPF1, RPIA, RPL28, RPL37A, RPL7A, RPS11, RPS17, RPS28, RPS3A, RRP36, RTN4IP1,
RUNX1, RUNX1T1, SAE1, SC5D, SCYL3, SEC22C, SEC23A, SEC23B, SEC24A, SEC24B, SELENOH, SEPTIN1, SH2D2A, SIGLEC10, SLC7A7, SLX1A, SMAP2, SMC3, SMIM29, SNAP23, SOCS1, SPIB, SQSTM1, SSR1, SSRP1,
ST6GALNAC4, STAP1, STAT1, STK17B, STX5, SUN2, SUV39H1, SYK, SYNE3, SYNGR3, SYTL1, TAPBP, TCL1A, TFEB, TIGAR, TIMMDC1, TMC6, TMEM126B, TNFRSF13B, TNXB, TOR2A, TPRG1L, TRMT2A, UBA7, UBQLN1,
UBQLN2, UCP2, USF2, USP4, VAMP4, VAPA, VDAC1, VDAC2, WBP1, WDFY4, WIZ, XPA, ZBTB32, ZDHHC16, ZFP69B, ZKSCAN4, ZMPSTE24, ZNF148, ZNF20, ZNF581, ZNF688, ZNF837
